Gene set: red nucleus, magnocellular part
Species: Mus musculus
Database: Enrichr library Allen Brain Atlas
Set type: genes expressed above or below the brain average in a brain structure
Resource: http://www.brain-map.org/

Up-regulated or higher (301):
Ywhaq, Rap2c, Disp1, Sat2, Isca2, Dock5, Nhlrc1, Dbx1, Tmem186, Prodh2, Dlgap5, Asb1, Il1rl1, Rigi, Xrcc3, Impg1, Tubgcp3, Slc39a13, Cyyr1, Invs, Zfp30, ZNF665, Tsen15, Abra, Chrnb3,
C9ORF69, Ccdc158, Ercc6l, Dennd2c, Snrnp48, Yes1, Dapk3, Ndufb2, Siral2, Ramac, Tysnd1, Nrip2, Pwwp3a, Pgghg, En1, Gltpd2, Timm8a1, C2cd4c, Anxa9, Mapk1ip1l, Wasf3, Mrps27, Ankrd34b, Csgalnact2, Mcm3,
Mfsd12, Zfp142, Dnpep, Ppm1n, Dram2, Tfpi, Tada2b, Vsig8, Alk, Yif1a, Bend3, Snx9, Rtn4ip1, Pdilt, Sft2d1, Bnip2, Sncg, Gtf2a1l, Lefty2, Agtr2, Usp18, Slc46a2, Hacd1, Thada, Ccdc89,
Esrrb, Dguok, Ntn1, Idh1, Sirt4, Drd2, Dcp1b, Rnf135, Ccdc18, Ssbp1, Vhl, Ccnj, Tbxas1, Cdr2l, Gtpbp8, Nags, Slc6a3, Bcl2, Glyctk, C3ORF67, Gask1a, Hgd, Dnajc25, Kbtbd3, Hpf1,
Cfb, Qtgal, Asb14, Ggct, Klf6, Apba1, Ino80d, Neb, Tmc1, Raver1, Taok2, Ttf2, Htr2b, Exd1, Brca2, Ifng, P2ry13, Ndufaf2, Tbc1d2b, Ghr, Inpp5f, Ntsr1, C1ql2, Cep70, Nemp1,
Sh3bp5l, Teddm1a, Cnst, Slc18a2, Tmtc3, Recql5, Hsd17b11, Zfp622, Cdc37l1, Wwp2, Nsrp1, Prss42, Ethe1, Wnt5a, Ddx31, Rnf222, Kank4, Rassf1, Pcdh9, Senp8, Mettl4, Usp8, Zcchc17, Nanos3, Ptger2,
UTP14C, Fggy, Fibin, Casp9, Smad9, Sntb1, Cd3g, Cxcl5, Tbc1d4, Plaat1, Upf2, Tmem208, Kcnh8, Rasl11a, Crebzf, Nsun4, Polg2, Fastkd2, Rab5c, Slc37a2, Chaf1a, Colec11, Cebpg, Prss56, Pde8a,
Nbeal2, Chchd1, Bcas1, Pars2, Pir, A1bg, C2ORF57, Tnn, Phf7, Atp7b, Ddc, Sack1d, Foxd4, Ret, Trim7, Cyp2s1, Gem, Mif, Tacr3, Tpo, Tspan12, Ints4, Fabp5, Trip11, Ccdc138,
Pdzd7, Tmem192, Abcg8, Clptm1l, Abhd10, Zswim7, Senp5, Kdm4d, Nrbp1, Dck, Vegfb, Poc1b, Phospho2, Fbxw10, Dna2, Fam170a, Nol7, Rpusd4, Map3k8, Ap1s3, ZNF251, Esrrg, Gml, Ddx47, Plb1,
Tmem53, Pigl, Nit2, Clrn3, C3ORF33, Ppip5k2, Fam169a, Ints12, Galntl5, Psapl1, Aldh1a1, Atf3, Nhs, Selp, Chaf1b, Tmem45b, Ube2o, Onecut1, Ankrd60, Rhof, ZNF275, Nrarp, Mospd2, Adgra3, Ric3,
Dnmt3b, Spo11, Syce2, Lipa, Crybg2, C9ORF135, Bbs5, Ptk6, Exosc4, Sele, Foxa1, Fzd2, Uspl1, Ifit1, Rai14, Prss21, C2ORF72, Hsdl1, Tpcn2, Slc10a4, Pnma5, Nlrp12, Tmem126b, Cda, Cd300lg,
Thoc5, Fam185a, Serpini2, Kif3a, Cpxm1, Txnrd1, Anxa10, Larp4, Pcdhb4, Qprt, Or10q1, Sec24a, Plekhm3, Zscan29, Ddx3x, Cast, Eif3f, Agtpbp1, Hhatl, Ube2v2, ZNF558, Pdcl3, Cys1, Aldh1a3, Prpf40b,
ZNF395

Down-regulated or lower (300):
Cenpk, Zfp422, Sstr5, Slc44a4, Dek, Cd84, Dpep1, Trip13, Myoz1, Ephx3, C5ORF28, Ccdc73, Dtx2, Atp2c1, Pbk, Rnf169, Or51a7, Gdf3, Klhl31, Skap1, Pf4, S100a13, Alkbh1, Pth, Sdc4,
Plek, Bcdin3d, Otub2, Dock8, Sec31b, Kcnh6, Lcn8, Slc9a3, Spag8, Zfp638, Angel1, Laptm5, Pon2, Zdhhc18, Lyplal1, Or9q1, Ccdc7a, Ermap, Septin6, Adamts13, Cdx4, C15ORF43, Crispld1, Afp, Cd300e,
Slc41a2, Hoxd13, Ppp1r14d, Tec, Mmp28, Htra4, Klf8, Plcb2, Cwf19l1, Lta, Myh3, Ly96, Plec, Hrh1, Tent5d, Pcdhga4, Jund, Pus3, Pde7b, Krt39, Dhfr, Ctsw, C19ORF40, Cep57l1, Cib3,
Def6, Creb3l2, Fer1l5, Lap3, Mstn, Foxs1, Fam20a, Cox7a1, Tcp11l2, Pnpla1, Odad4, Taar6, C10ORF128, Serinc4, C5ORF46, Gprc5a, Grap, Eras, Ca13, ZNF184, Lrrc8b, Slc4a1ap, Pcdhga3, Pdlim4, C6ORF211,
Pard3b, Npm3, Pla2g10, Slco4c1, Prkca, Slc16a7, C8ORF74, Fignl1, Tmem52, Lpp, Txndc12, Grin3b, C6ORF15, Pdzrn3, Stoml3, Nr3c1, Lgsn, Cryz, Gimap6, Adam18, C2ORF80, Thbs2, Slc19a3, Slc66a1, Tsnaxip1,
Clec4g, Sycp2, Clec4a2, Slc4a1, Qrfp, Fbxo6, Dctpp1, Nkd1, Arl13b, Prkcq, Mgat4a, Oxnad1, Kif11, Jrk, Alpi, F10, Mlf1, Mex3c, Bcl2l11, C1ORF106, Adamts20, Rnf20, Fndc3b, Usp46, Or1q1,
Magt1, Fmn1, Il18rap, Hk3, Cpa2, DUSP13, Mei4, Fiz1, Hoxb9, Gstk1, Mapk15, Ska1, Spata21, Htr7, Crls1, Izumo1r, Myo1e, Etaa1, Nudt22, Hoxd4, Adra2a, G6pc2, Il36g, Plau, Nhlrc3,
Pcdhga5, Krt7, Tesk2, Ube2e1, Trpm8, Lrrc39, Foxo1, Ankrd22, Crygc, Alas2, OR1L6, Tceanc, Traf4, P2ry6, Fam98a, Crabp1, KIF4A, Epha1, Bcl2l10, Mrgprx2, Cdkn2aip, Parp9, Dscc1, Txndc2, Col8a2,
Ampd1, Fancb, Ifit1bl2, Amotl2, Foxi3, Pabpc4l, Pggt1b, ADH1C, Gna14, Pla2g2d, Npr1, Klhl8, Sec16b, Zbtb8a, C1ORF162, Prr23a1, Qrfpr, Ldlrad3, Otor, Pla1a, Nkain3, Kcnu1, Reln, Sult1b1, Hal,
Map3k15, Rbmx2, Nrn1l, Doc2a, C19ORF67, Acp3, Ercc8, Tmem100, Necap2, Npb, Phex, Zic1, Cplx4, Calhm4, Tomm40, Kcnmb2, Il4i1, Mzf1, Rlbp1, Lyl1, Nt5dc2, Gnmt, Gck, Tm4sf4, Hus1b,
CMTM2, Megf10, Pfkfb1, Lbr, Oip5, Il23a, Slc6a2, Med6, C11ORF85, Itprip, Gnrh1, Ndp, Islr2, Frmd6, Slc7a11, Sycp1, Plekhf1, Ubqln3, Lhx6, Atp10b, Dusp23, Rptn, Cldn10, Ddx3y, Or52j3,
Pcdhga6, C1ORF177, Neurl2, Zranb3, Iqcg, Emcn, Col7a1, Ccl2, Glb1l2, Cdca2, Cldn6, Tinagl1, Ttll3, Foxp3, Syce1, Disp3, Foxr1, Rbm4b, Ap1s2, Nlrp3, Hoxb3, Atp4b, Zbtb8b, Tram1, Pkp3
